H2AK5ac H9
Homo sapiens, Enrichr library Epigenomics Roadmap HM ChIP-seq

Set type: genes marked by a histone modification in a cell type, from ChIP-seq
Resource: http://www.roadmapepigenomics.org/

Genes (1496):
A4GALT, ABCA2, ABHD11, ABHD4, ABHD5, ABI2, ACAD9, ACADVL, ACAT2, ACD, ACHE, ACO2, ACOT1, ACOT2, ACSF2, ACSS2, ACTA1, ACTB, ADAMTS10, ADAMTS12, ADAMTS4, ADAMTS7, ADAP1, ADH5, ADHFE1,
ADNP, ADORA1, AFF4, AGA, AGAP2, AGBL1, AGK, AGL, AGPAT1, AHSP, AIMP1, AKAP10, AKAP8L, AKT1S1, ALDH16A1, ALDH3B1, ALDH6A1, ALG5, ALG8, ALLC, ALS2CL, AMT, ANAPC13, ANAPC7, ANKDD1A,
ANKK1, ANKRD13C, ANKRD24, ANKRD31, ANKS1A, ANKS6, ANP32E, ANXA3, ANXA9, AP2A1, AP2M1, AP3B2, AP4M1, APBA2, APLNR, APOBR, APOE, APOF, APPBP2, ARFGAP2, ARFIP2, ARGLU1, ARHGAP22, ARHGAP30, ARHGEF2,
ARHGEF4, ARIH1, ARL5B, ARL6IP1, ARL6IP4, ARL6IP6, ARPC4, ARRDC3, ARTN, ASB16, ASCC3, ASGR2, ASPDH, ATG10, ATG2A, ATM, ATP11A, ATP1A1, ATP1B1, ATP2A1, ATP6V0C, ATP6V0E2, ATP6V1A, ATP6V1C1, ATP6V1G2,
ATP8B2, ATXN7L1, ATXN7L3, ATXN7L3B, AVPI1, AZIN1, B4GALT1, B4GALT2, B4GALT5, B4GALT7, B9D2, BAIAP2L2, BANP, BATF2, BAZ2B, BBC3, BCL2L12, BCL2L13, BCL9, BCLAF1, BEST1, BFAR, BICD2, BID, BLCAP,
BLVRB, BMP4, BMP7, BNIP3, BNIPL, BOC, BPIFA1, BRCA2, BRD9, BRMS1, BRPF1, BSCL2, BTBD7, BTF3L4, BTG3, C1QC, C1R, C1RL, CA14, CA4, CACNB1, CACNB3, CACYBP, CAD, CALM3,
CALML3, CALML4, CALR, CAMK1D, CAMLG, CAP1, CAP2, CAPN11, CAPN13, CAPN2, CAPRIN1, CAPZB, CASP3, CATSPER1, CBX3, CBX5, CBY3, CCDC120, CCDC134, CCDC169, CCDC169-SOHLH2, CCDC63, CCDC77, CCDC80, CCDC87,
CCDC9, CCNB1IP1, CCNG2, CCNL1, CCNT1, CCR6, CCS, CCT2, CCT5, CCT6A, CD209, CD276, CD2AP, CD2BP2, CD320, CDA, CDC123, CDC42SE1, CDC5L, CDCA7, CDH16, CDH3, CDK16, CDK3, CDK4,
CDK5, CDK5RAP2, CDKN1A, CDKN2D, CDRT4, CDX2, CEACAM1, CEACAM5, CEACAM6, CEACAM7, CEBPE, CENPM, CENPQ, CEP192, CEP41, CEP63, CEP95, CERK, CERS5, CFDP1, CFL1, CGREF1, CHCHD4, CHEK1, CHRM1,
CHRNB1, CHRNG, CHST13, CHST4, CIMAP1C, CIRBP, CISD2, CISH, CKS2, CLCN2, CLCNKA, CLCNKB, CLDN19, CLDN3, CLDN7, CLEC3B, CLK1, CLK4, CLN8, CMTM3, CNN1, CNNM4, CNOT1, CNOT3, CNOT6,
CNOT8, CNPY3, COASY, COBL, COG4, COL4A1, COL4A2, COL6A1, COMMD7, COMTD1, CORO1A, COX7C, CPNE1, CRABP2, CRADD, CRB2, CREB1, CRIPTO, CRIPTO3, CRLF2, CRY1, CRYBA2, CRYGB, CS, CSDE1,
CSE1L, CSF2RB, CSF3, CSK, CSNK1A1, CSNK1D, CSNK2A1, CSNK2A3, CSPP1, CST5, CSTF2T, CSTF3, CTC1, CTDSP2, CTDSPL2, CTH, CTPS2, CTSD, CUL1, CUTA, CWC25, CWC27, CXCL14, CXCL5, CXCL6,
CYB561, CYTH2, CYTH4, DAGLA, DAP, DAZAP2, DBIL5P, DBN1, DBNDD1, DBT, DCAF6, DCAF8, DCTN6, DCUN1D2, DDAH1, DDB2, DDIT3, DDOST, DDX17, DDX27, DDX3X, DDX5, DDX50, DDX6, DEAF1,
DEDD2, DEF6, DEK, DEPDC1B, DERL2, DHRS1, DHRS13, DHRS7B, DHTKD1, DHX15, DHX34, DHX8, DHX9, DIP2A, DLG4, DLX1, DMTF1, DNAJA2, DNAJB6, DNAJC11, DNAJC14, DNM1, DOC2GP, DPH3, DPH3P1,
DPP4, DPPA2, DPPA4, DRC11, DRC8, DSE, DUS3L, DUSP1, DUSP6, DYNLL2, DYNLT1, E2F1, E2F3, EBF1, ECHDC1, EEF1A1, EEF1A1P5, EEF1D, EFNA1, EHMT1, EIF2A, EIF2S3, EIF2S3B, EIF3D, EIF3F,
EIF4A1, EIF4B, EIF4G2, ELL2, ELOVL6, EMP2, EMP3, ENOPH1, EPC1, EPHA1, EPHB3, EPS8L3, ERI3, ESPN, ESPNL, ESR2, ESRRA, ETFB, ETV1, ETV2, EWSR1, EXOC3L1, EXOC7, EXOSC2, EXOSC8,
EXOSC9, FADD, FAM120B, FAM131C, FAM47E, FAM47E-STBD1, FASTKD5, FAT2, FBL, FBLIM1, FBXL22, FBXO22, FBXO30, FBXO40, FBXO41, FDXACB1, FEM1B, FETUB, FGF1, FGF4, FGF6, FGF8, FGFR1, FKBP5, FLAD1,
FLII, FMN1, FNBP4, FNDC4, FOXA3, FOXJ3, FOXL1, FOXN1, FOXN3, FOXRED1, FOXS1, FRAS1, FRAT1, FRAT2, FRMD4A, FRMD8, FRMD8P1, FTSJ3, FTX, FUBP1, FUS, G3BP1, GABARAPL1, GABARAPL3, GABPA,
GABPB1, GABRD, GAL3ST3, GALE, GAN, GART, GAS2L1, GCKR, GDF9, GEMIN7, GET4, GGCT, GIPC1, GJA1, GJA4, GLB1L, GLI2, GLOD4, GLUL, GMNN, GNA12, GNAS, GNAS-AS1, GNAT1, GNG3,
GNPDA1, GOLGA5, GORASP1, GPATCH8, GPBAR1, GPBP1, GPBP1L1, GPHA2, GPR143, GPR162, GPR3, GPR45, GPR68, GPSM1, GRAMD1A, GRHL2, GRIK4, GRK6, GRM4, GRN, GSDMD, GSK3B, GSX2, GTF2A1, GTF2H1,
GTF2I, GTF2IRD1, GTPBP2, GTPBP4, GUCA1B, GULP1, GXYLT2, GYS1, HAND2, HAPLN4, HCRTR1, HDAC7, HDLBP, HELLS, HEXB, HEXIM1, HIGD1A, HMGN2, HMGXB3, HNRNPA0, HNRNPA1, HNRNPA1L2, HNRNPA1L3, HNRNPA2B1, HNRNPA3,
HNRNPC, HNRNPCL1, HNRNPCL2, HNRNPCL4, HNRNPF, HNRNPH1, HNRNPH3, HNRNPK, HNRNPL, HNRNPU, HOXA7, HOXC10, HOXD11, HPCAL4, HPN, HPS5, HRC, HRG, HS1BP3, HS2ST1, HS6ST2, HSP90AB1, HSP90AB3P, HSPA2, HSPA4,
HSPA5, HSPA8, HSPA9, HSPB8, HYAL3, HYI, ICAM1, ID3, IDH2, IDH3B, IER3, IFI30, IFIT3, IFRD1, IFT20, IGF2BP1, IGFBP6, IKBKE, IL17C, IL4I1, IL6, IMPA2, INO80, INPP5J, INPP5K,
IRF3, IRF9, ISG20, ISL2, ITGA7, ITLN1, ITLN2, ITPKC, JPH2, JUP, KANSL2, KAZN, KBTBD2, KCNA2, KCNIP3, KCNJ12, KCNJ18, KCNK4, KDM2B, KDM5A, KDM5B, KIAA1549, KIF3C, KIF5A, KIF9,
KLF1, KLF4, KLHDC7A, KLHDC8B, KLHL18, KLHL2, KLHL21, KLHL3, KLK1, KLK11, KNTC1, KRT15, KRT18, KRT9, KRTAP10-1, KRTAP10-10, KRTAP10-11, KRTAP10-12, KRTAP10-2, KRTAP10-3, KRTAP10-4, KRTAP10-5, KRTAP10-6, KRTAP10-8, KRTAP10-9,
KRTAP5-10, KRTAP5-2, KRTAP5-7, KRTCAP2, L1TD1, L2HGDH, LAMTOR2, LANCL2, LAPTM4A, LCK, LCTL, LDLRAD3, LEPROTL1, LFNG, LGALS1, LGI2, LIAS, LIN28A, LIN28B, LIN7C, LIPG, LMNB1, LNX1, LOXL4, LPIN1,
LRBA, LRP2, LRP2BP, LRRC32, LRRC42, LRRC55, LRRC8D, LRRN1, LRRTM4, LSM14A, LTC4S, LTN1, LTV1, MACROD1, MAEA, MAGED2, MAGOHB, MAL2, MAMDC2, MAN2B1, MAP4K1, MAP7D1, MAPK1IP1L, MAPKAPK3, MAPKAPK5,
MAPKBP1, MARCKS, MARK2, MARVELD1, MASTL, MBD3, MBNL2, MBTD1, MCCC2, MCL1, MCM7, MDH2, MDM4, MED1, MED18, MED22, MED29, MEGF6, METRN, MEX3C, MFAP2, MFSD11, MGMT, MIDN, MIOX,
MIP, MIR124-1, MIR129-1, MIR130A, MIR135A2, MIR17HG, MIR193B, MIR199B, MIR200B, MIR202, MIR205, MIR22, MIR22HG, MIR23A, MIR27A, MIR3154, MIR326, MIR365A, MIR483, MIR497, MIR9-3, MIR92B, MIRLET7I, MIS12, MKKS,
MKLN1, MLLT11, MLXIP, MMP9, MNT, MNX1, MOB2, MORF4L1, MOXD2P, MPST, MPV17, MPZ, MRAP2, MRGPRF, MRPL17, MRPS15, MRPS22, MRRF, MRTO4, MSH2, MSH3, MSLNL, MST1R, MTA1, MTA3,
MTAP, MTF2, MTHFD2, MTX1, MX1, MX2, MYBPC2, MYBPC3, MYCBPAP, MYH14, MYH3, MYH7, MYL6, MYO18A, MYO1E, MYO1G, MYO7A, MYOM2, MYOZ3, MZF1, N4BP1, N4BP2, NAA25, NAA50, NACA,
NADK, NAGLU, NANOG, NANOGP1, NANOGP8, NAP1L4, NASP, NBEAL2, NCKIPSD, NCOR1, NDST1, NDUFA9, NDUFC2, NDUFC2-KCTD14, NDUFS3, NEAT1, NFASC, NFE2, NFKBIL1, NIF3L1, NIPSNAP1, NIT2, NKIRAS1, NLRP1, NME1,
NME1-NME2, NME2, NME2P1, NNAT, NOL3, NOLC1, NOP58, NOS3, NPAT, NPM1, NPTN, NQO1, NR1D2, NR1H3, NR2E3, NRADDP, NRAS, NRBF2, NRIP3, NRL, NRXN2, NSD1, NSMCE1, NTM, NTN5,
NUCKS1, NUDT15, NUDT16, NUDT5, NUMBL, NUP133, NUP160, NUP210, NUP35, NUP62, NXPH2, NYNRIN, NYX, OCIAD1, ODF4, ONECUT3, OPN4, OPTN, OR13J1, OR51E1, OR51M1, OR8B8, ORC1, ORC2, ORC6,
OSR1, OTUD5, OXNAD1, OXTR, PADI6, PAF1, PAICS, PAK1, PAM16, PANK2, PAPLN, PAPOLA, PAPSS2, PARD6A, PARP10, PARVA, PATZ1, PAX1, PAX9, PCBP1, PCBP4, PCCA, PCCB, PCDHAC2, PCDHGC4,
PCGF2, PCIF1, PCK2, PCNA, PCNP, PCP4, PDCD1, PDCD4, PDLIM2, PDLIM7, PDZD7, PELP1, PES1, PFKFB4, PGAM1, PGAM2, PGAM4, PGPEP1, PHACTR3, PHF14, PHF20, PHF5A, PHLDA1, PIAS2, PICALM,
PIEZO2, PIK3C2A, PIM1, PIP5KL1, PISD, PITPNM3, PITX1, PLA2G3, PLA2G6, PLAGL2, PLAT, PLAU, PLCD1, PLEKHO1, PLEKHO2, PLIN5, PLK1, PLOD2, PLS3, PLXDC1, PLXND1, PMM1, PNISR, PNN, PNPLA3,
PNPLA8, POFUT1, POGZ, POLE3, POLR2H, POLR2L, POLR2M, PON2, POP4, PPAT, PPBP, PPDPF, PPIA, PPID, PPIL3, PPM1N, PPP1R15B, PPP1R1A, PPP1R2, PPP1R27, PPP1R2B, PPP1R2P1, PPP2CA, PPP2R1A, PPP3CB,
PRAM1, PRDM10, PRKRIP1, PRLH, PRMT5, PRMT6, PRNP, PROC, PROCA1, PRPF38A, PRPF40A, PRRT2, PRSS1, PRSS2, PRSS3, PRSS30P, PRSS37, PRSS3P2, PRSS50, PRSS8, PRX, PSG1, PSG3, PSG4, PSG6,
PSG7, PSG8, PSG9, PSMB1, PSMB7, PSMC5, PSMC6, PSMD7, PSORS1C2, PSPH, PTAFR, PTDSS2, PTGES3, PTGIS, PTGR2, PTH1R, PTN, PTP4A1, PTTG1IP, PUM1, PURB, PVT1, PWP1, PYGM, QPCTL,
QPRT, QSOX1, RAB11B, RAB38, RAB3GAP2, RAB4B, RAD51D, RAE1, RAI14, RAN, RANGAP1, RANGRF, RAP1GAP, RAP1GAP2, RASSF10, RASSF2, RASSF8, RBBP4, RBL1, RBM12, RBM12B, RBM15B, RBM18, RBM4, RBMX,
RBP1, RBPJ, RBPMS, RCOR2, RDH10, RDH13, RECQL5, RELT, RFT1, RFX1, RFX3, RGMB, RGS8, RHBDD2, RHBDD3, RHBDL1, RHBDL3, RHBG, RHEB, RHOH, RHOV, RIF1, RIPK1, RMI1, RNASE1,
RND3, RNF112, RNF168, RNF183, RNF186, RNF41, RNF7, RORC, RPH3A, RPL15, RPL17, RPL24, RPL26, RPL26L1, RPL27, RPL27A, RPL31, RPL32, RPL35A, RPL37, RPL37A, RPL37AP8, RPL5, RPL7A, RPL8,
RPL9, RPRD1B, RPRD2, RPS13, RPS15, RPS19BP1, RPS27A, RPS3A, RPS6, RPS8, RPTOR, RRM1, RRP36, RSPH6A, RSRC2, RTN2, RTN4RL2, RTP1, RUFY1, RXFP3, S100A1, S100A10, S100A2, S100A5, S100PBP,
SACK1G, SACK1H, SACS, SAE1, SAP30BP, SART3, SAV1, SBSN, SCAF4, SCAF8, SCAND1, SCARB2, SCFD1, SCGB3A2, SCN4A, SCN4B, SDHC, SEC14L3, SEC16A, SERINC5, SERP1, SERPINA12, SERTAD3, SET, SETMAR,
SETSIP, SF3B1, SF3B3, SFN, SFR1, SFT2D1, SFT2D2, SFT2D3, SFTPD, SFXN3, SH3BP1, SH3TC1, SHROOM2, SIAH1, SIDT2, SIGIRR, SIGLEC15, SIK3, SIRT6, SIT1, SIX3, SLA2, SLC11A2, SLC12A8, SLC13A2,
SLC19A2, SLC20A2, SLC22A17, SLC25A10, SLC25A29, SLC25A33, SLC25A38, SLC25A47, SLC27A3, SLC29A1, SLC2A14, SLC2A3, SLC34A2, SLC35A2, SLC35B2, SLC35G3, SLC35G4, SLC35G5, SLC35G6, SLC3A2, SLC41A1, SLC43A3, SLC47A1, SLC47A2, SLC4A2,
SLC4A9, SLC6A15, SLC6A17, SLC6A19, SLC6A9, SLC7A11, SLC7A7, SLC9A8, SLC9D1, SLFN12, SLFN12L, SLU7, SMARCAD1, SMARCC2, SMC3, SMC5, SMG5, SMTNL1, SNAP23, SNAPC3, SNAPC5, SNAPIN, SNRPA, SNRPB, SNRPD2,
SNRPD3, SNRPE, SNX16, SOCS3, SOHLH2, SON, SORBS3, SOS1, SOX12, SOX14, SP1, SP4, SPATS2L, SPINT1, SPRED3, SPRY2, SPRY4, SPTB, SREBF2, SREK1IP1, SRF, SRGAP3, SRL, SRSF1, SRSF10,
SRSF2, SRSF3, SRSF4, SRSF6, SRSF7, SS18L2, SSH1, SSRP1, ST6GAL1, ST7, STAG2, STAM, STAMBP, STAT2, STAT3, STC2, STK16, STK40, STON1, STON1-GTF2A1L, STX3, STXBP2, STYXL1, SULT6B1, SUMO1,
SUMO3, SUPV3L1, SUSD3, SYAP1, SYNCRIP, SYNGAP1, SYNPO, SYVN1, TADA3, TAGLN, TALDO1, TAPBPL, TBC1D15, TBC1D17, TBCK, TBL1X, TBL1XR1, TBL1Y, TCN2, TCOF1, TCP11L2, TERF2IP, TESK2, TEX10, TFAP2A,
TFAP2E, TFDP1, TFDP3, TFF3, THAP2, THBS1, THBS2, THBS3, TIA1, TIGD5, TIMM13, TIMM44, TIMP4, TJP2, TK2, TLCD1, TM7SF2, TMC8, TMED1, TMEM119, TMEM14B, TMEM14C, TMEM14DP, TMEM14EP, TMEM154,
TMEM165, TMEM167A, TMEM174, TMEM198B, TMEM39B, TMEM43, TMEM52, TMEM53, TMEM63C, TMEM74B, TMEM79, TMEM80, TMEM98, TMPO, TMPRSS13, TNFAIP2, TNFRSF12A, TNFRSF1A, TNFSF13, TNFSF14, TNIK, TNK1, TNKS2, TOB2, TOM1L1,
TOMM20, TOMM40L, TOPORS, TP53, TP53INP2, TRA2A, TRA2B, TRAK1, TRDMT1, TREML1, TRIM11, TRIM29, TRIM45, TRIM46, TRIM59, TRIP10, TRIP11, TRIP13, TRIP6, TRPC4AP, TSC22D1, TSEN15, TSKU, TSLIG1, TSNAX,
TSPAN11, TSPAN18, TSPAN4, TSPYL1, TSPYL6, TST, TTC21A, TTC7B, TTC9C, TTI1, TUB, TUBB3, TUFT1, TXNDC12, TXNL1, TYW2, U2SURP, UBAP2, UBAP2L, UBB, UBE2B, UBE2D3, UBE2K, UBE2M, UBE2Q2,
UBE2QL1, UBE2R2, UBE2S, UBE2Z, UBE4B, UBOX5, UBR4, UBXN10, UCP2, UFL1, UFSP1, UMPS, UNC79, UNK, UPP1, USE1, USF1, USHBP1, USP2, USP34, USP37, USP43, USP44, USP7, UTP18,
VAC14, VAMP2, VASN, VAT1, VCL, VDAC2, VDR, VILL, VMO1, VPREB3, VPS35, VPS37C, VPS37D, VPS39, VRTN, VSIG10, VSIG10L, VSNL1, WDR33, WDR74, WDR81, WDR83, WIPF2, WNT3A, WNT9B,
WSB1, XAF1, XBP1, XPO1, XRCC4, XRCC6, XYLT2, YARS2, YEATS2, YPEL3, YTHDC1, YTHDF2, YWHAE, YWHAG, YWHAZ, ZBED3, ZBED6, ZBTB1, ZCCHC17, ZDHHC17, ZDHHC20, ZFAND6, ZFAT, ZFC3H1, ZFP36,
ZFP36L2, ZFP42, ZFYVE27, ZG16, ZIK1, ZMYND10, ZNF143, ZNF146, ZNF202, ZNF207, ZNF236, ZNF24, ZNF260, ZNF263, ZNF266, ZNF267, ZNF292, ZNF3, ZNF335, ZNF358, ZNF462, ZNF48, ZNF486, ZNF506, ZNF512,
ZNF516, ZNF518A, ZNF524, ZNF536, ZNF561, ZNF562, ZNF580, ZNF607, ZNF628, ZNF644, ZNF672, ZNF679, ZNF687, ZNF710, ZNF722, ZNF735, ZNF836, ZNF839, ZNF841, ZNF880, ZNHIT2
